microRNA set: MOV10
Species: Homo sapiens
Database: miEAA, miRTarBase mature

microRNAs (7):
hsa-let-7b-5p, hsa-miR-1-3p, hsa-miR-124-3p, hsa-miR-155-5p, hsa-miR-16-5p, hsa-miR-34a-5p, hsa-miR-615-3p
